Organism: Homo sapiens
Source: Enrichr library Rummagene transcription factors
Set type: gene sets mined from supplementary tables of open-access papers
Resource: https://rummagene.com/

Genes (28):
ADAMTS9, CCDC30, CHIC2, EPB41L2, EPC1, FAF1, FAM168A, IRF6, MCM9, NME7, NUDT3, PHACTR4, POC5, PRPH2, SKI, SLC24A3, SRCAP, SYT13, TCF7L1, TNRC6B, TOX, ULK4, YY1, ZNG1A, ZNG1B,
ZNG1C, ZNG1E, ZNG1F

Gene list: PMC7893038-41598 2021 83450 MOESM3 ESM.xlsx-DBP Baseline AMR-GENE DBP
Study: PMC7893038
